Organism: Homo sapiens
Source: Enrichr library ProteomicsDB 2020
Set type: proteins with high abundance in a cell line or tissue by mass spectrometry
Resource: https://www.proteomicsdb.org/

Genes (344):
UBE2A, NOL3, SLC26A2, CSPP1, LAMTOR1, COX11, CD276, NUDT5, MFN1, KRT80, GNB1, PPIB, EIF1B, DAD1, EGFR, HTATIP2, SNTB2, MANSC1, RAB5B, GBA1, GLB1, FNTB, SPTBN2, KRTCAP2, CTNNA1,
POLI, ACSL3, SMPD1, RGL2, TSPAN15, KIFC3, TPCN1, ACAT1, KRT18, ANXA3, TTC21B, BCOR, S100A16, ZMPSTE24, MUC1, GDPD3, ERO1A, BKGD, PDIA6, SERPINH1, NAXE, TNRC18, CDC42, CAB39L, DDT,
UNC93B1, LMTK2, PLXNA2, RPN2, NDUFA11, MIMS2, PRDX3, ASB3, CDH1, USP40, CBFA2T2, REST, LYST, IFITM3, ANP32E, GDI2, SDHAF2, TAX1BP3, ARHGAP39, NPEPPS, MAGEA4, SBDS, IER3IP1, PADI2, NAAA,
LARP6, ACADVL, SEC11A, PHF12, MGST1, UFSP2, GTF2IRD1, FBXO11, C14orf119, EPC1, SUMF1, SLC3A2, SPG21, SCP2, PLS3, P4HB, TMEM223, FUCA2, HIGD1A, CLDN1, STYX, TMEM14C, LAMTOR3, AIFM2, S100P,
SACK1G, RAB14, ALDH3B1, SLC39A10, PPIA, MANBA, SLC25A6, COX16, TGM2, MSLN, CAPNS1, SDF2L1, ISCA2, TRIM11, CSRP1, CDS1, ZBTB2, STAP2, VPS41, SIK2, ASH1L, RAB39A, SLC2A1, TUBA4A, AHDC1,
SNAPIN, ANXA2, SLC35A2, VLDLR, FAAP100, TFPI, FAHD1, PSENEN, RHOC, ACP2, EIF1, LBH, VPS35, COMT, NAPRT, MPDU1, LRRC57, DHRS7, PROCR, SNX14, KRT8, ARFRP1, LAMP2, GSTP1, COXFA4L3,
PDIA3, URM1, SLC35F2, TRMT2B, PGAM1, FANCA, ATP11A, HDDC3, LSM3, EHD2, CALR, FCER1G, SLC25A11, CRIP2, ANXA1, TBX3, IFT20, PEX11B, BARD1, HGFAC, MINPP1, ESYT1, TRIM16, NDFIP1, TPBG,
PYGM, TRMT112, UBE2L3, HSD17B12, UXS1, CTSV, S100A10, PHF21A, LRRC1, TACSTD2, RPL38, MAGOHB, GALNT3, SLC44A2, ME3, CASZ1, IRAG1, TCP11L1, DHX32, NKIRAS2, KDELR2, FAM114A1, EMP3, MAN1B1, NLRP2,
BCL2L13, NCSTN, CLDN7, GOLPH3, HSPA2, RAB25, SLC39A1, CYB5R3, NDEL1, NUDT8, CUL5, STARD13, TRERF1, ITGB8, DEGS1, ITPA, CDH2, EPN3, TBC1D8B, SCYL3, VMA21, SUSD2, MTMR10, BZW2, SSR4,
DOLPP1, HYI, PRKACG, RRAS, CYB5R1, SSH3, TMED7, ANXA5, NFU1, NEFM, TUBB3, RHPN2, KDELR3, RDX, CTPS1, GOLT1B, RAB7A, ATL3, PIAS4, PTPRF, ARMC7, EVI5, KRT7, TNRC6C, CDA,
TDRD3, YWHAZ, OSTC, RAB2A, HSD17B11, ANXA9, PCYOX1, KDELR1, MAST2, B4GALT5, SENP6, CLIC3, THEM4, RAB1B, TTL, TUSC2, IVL, NDUFAF5, CKS1B, PKM, PPM1F, RIPK2, KRT17, ATP10D, RAB23,
BCAM, B4GALT1, SREBF2, ZNF292, PCLO, LDHA, FARSB, PRPSAP1, ERP29, NARS1, POLR3H, KRT1, NRAS, FKBP2, CFL2, CAPN2, SEC61G, AKTIP, PGRMC2, SLC39A6, NUCB1, NEDD8, KDM6A, TXN2, ITM2B,
METTL1, PSEN1, LATS1, LSM5, SLFN13, FHIP2B, B3GLCT, WDR70, NCEH1, DHRSX, MCL1, CHST14, SCOC, PXMP2, TDRKH, RAB11B, PICK1, IQGAP1, NDUFAF6, ITGB6, RAB5C, HIP1, SLC25A13, CRKL, PPIC,
NUCB2, CADM1, S100A11, ARL1, SUMF2, PEDS1, HIGD2A, GOLGA7, GALNT2, LAMTOR2, PPM1H, NR2F2, CTNNA2, KIF3C, ADAT1, CPNE2, PPT1, PDSS1, FAM177A1

Gene set: Lung EKVX BTO:0004077 P001358
